Set: PMC3078503__F4
Species: Homo sapiens
Database: Harmonizome dataset PFOCR Pathway Figure Associations 2024
Description: PIKKs and TCR-associated pathways (Pathway Figure Optical Character Recognition, )
Study: PMC3078503
Link: https://pfocr.wikipathways.org/figures/PMC3078503__F4.html
Set type: pathway
Association: protein-pathway associations extracted from figures in published literature
Measurement: association by literature curation

Genes (8):
- BAX (BCL2 associated X, apoptosis regulator)
- ATRIP (ATR interacting protein)
- ATR (ATR checkpoint kinase)
- H2AX (H2A.X variant histone)
- BRCA1 (BRCA1 DNA repair associated)
- ATM (ATM serine/threonine kinase)
- E2F1 (E2F transcription factor 1)
- MDM2 (MDM2 proto-oncogene)
